multiple mitochondrial dysfunctions syndrome 10
Homo sapiens, Rat Genome Database disease ontology annotations

A multiple mitochondrial dysfunctions syndrome characterized by proximal and axial muscle weakness, fluctuating creatine kinase elevation, respiratory insufficiency and central nervous symptoms, including learning difficulties and neurobehavioral comorbidities, that has material basis in compound heterozygous mutation in the CIAO1 gene on chromosome 2q11.

Identifier: DOID:0070737
Synonyms: MMDS10
Parent terms: is a autosomal recessive disease; is a multiple mitochondrial dysfunctions syndrome
Evidence codes: IAGP association of genotype and phenotype

Genes annotated directly (1):
- CIAO1 (cytosolic iron-sulfur assembly component 1): IAGP from ClinVar; IAGP from OMIM; IAGP from ClinVar PMID:25741868
